GO term: snoRNA splicing
Species: Canis lupus familiaris
Database: Gene Ontology annotations
Description: The process of removing sections of a primary snoRNA transcript to remove sequences not present in the mature form of the snoRNA and joining the remaining sections to form the mature form of the snoRNA.
Identifier: GO:0034247
Parent terms: is a RNA splicing; is a sno(s)RNA processing
Aspect: biological process
Evidence codes: IEA electronic annotation

Genes annotated directly (2):
- RNF113A (ring finger protein 113A): involved in, IEA
- A0A8I3N1Q1: involved in, IEA
